Disease: familial restrictive cardiomyopathy 3
Species: Homo sapiens
Database: Rat Genome Database disease ontology annotations
Description: A restrictive cardiomyopathy that has material basis in heterozygous mutation in the TNNT2 gene on chromosome 1q32.1.
Identifier: DOID:0111427
Synonyms: RCM3; restrictive cardiomyopathy 3
Parent terms: is a restrictive cardiomyopathy
Evidence codes: EXP inferred from experiment; IAGP association of genotype and phenotype

Genes annotated directly (1):
- TNNT2 (troponin T2, cardiac type): EXP from CTD; IAGP from ClinVar; IAGP from OMIM; 47 more
